Organism: Homo sapiens
Source: Enrichr library CellMarker Augmented 2021
Set type: marker genes of a cell type
Resource: http://biocc.hrbmu.edu.cn/CellMarker/

Genes (101):
- BRINP1 (BMP/retinoic acid inducible neural specific 1)
- IGDCC4 (immunoglobulin superfamily DCC subclass member 4)
- TMEM35A (transmembrane protein 35A)
- GPC6 (glypican 6)
- NAV1 (neuron navigator 1)
- CACNA2D1 (calcium voltage-gated channel auxiliary subunit alpha2delta 1)
- ADGRL2 (adhesion G protein-coupled receptor L2)
- FSTL1 (follistatin like 1)
- COL1A1 (collagen type I alpha 1 chain)
- COL16A1 (collagen type XVI alpha 1 chain)
- GLI2 (GLI family zinc finger 2)
- EDIL3 (EGF like and discoidin domains 3)
- SLIT2 (slit guidance ligand 2)
- NACAD (NAC alpha domain containing)
- ANTXR1 (ANTXR cell adhesion molecule 1)
- ZFHX4 (zinc finger homeobox 4)
- TCEAL7 (transcription elongation factor A like 7)
- DZIP1 (DAZ interacting zinc finger protein 1)
- KCNT2 (potassium sodium-activated channel subfamily T member 2)
- COL5A2 (collagen type V alpha 2 chain)
- OPCML (opioid binding protein/cell adhesion molecule like)
- CRMP1 (collapsin response mediator protein 1)
- COL5A1 (collagen type V alpha 1 chain)
- LRCH2 (leucine rich repeats and calponin homology domain containing 2)
- FBXL7 (F-box and leucine rich repeat protein 7)
- MMP16 (matrix metallopeptidase 16)
- PCDH18 (protocadherin 18)
- THY1 (Thy-1 cell surface antigen)
- ADAMTSL1 (ADAMTS like 1)
- COL1A2 (collagen type I alpha 2 chain)
- FRZB (frizzled related protein)
- GAP43 (growth associated protein 43)
- ANK2 (ankyrin 2)
- C11orf87 (chromosome 11 open reading frame 87)
- NLGN1 (neuroligin 1)
- DGKI (diacylglycerol kinase iota)
- DKK3 (dickkopf Wnt signaling pathway inhibitor 3)
- PLPPR4 (phospholipid phosphatase related 4)
- IGFBP5 (insulin like growth factor binding protein 5)
- CHN1 (chimerin 1)
- PRKG1 (protein kinase cGMP-dependent 1)
- THBS2 (thrombospondin 2)
- PCDHB5 (protocadherin beta 5)
- BGN (biglycan)
- PABPC5 (poly(A) binding protein cytoplasmic 5)
- GJA1 (gap junction protein alpha 1)
- PCDHB15 (protocadherin beta 15)
- COL4A2 (collagen type IV alpha 2 chain)
- PCDHGB7 (protocadherin gamma subfamily B, 7)
- TENM2 (teneurin transmembrane protein 2)
- FIBIN (fin bud initiation factor homolog)
- PDZRN3 (PDZ domain containing ring finger 3)
- SPARC (secreted protein acidic and cysteine rich)
- CLIP3 (CAP-Gly domain containing linker protein 3)
- HAPLN1 (hyaluronan and proteoglycan link protein 1)
- DOK5 (docking protein 5)
- PRRX1 (paired related homeobox 1)
- FAT4 (FAT atypical cadherin 4)
- DCLK1 (doublecortin like kinase 1)
- COL3A1 (collagen type III alpha 1 chain)
- POSTN (periostin)
- MAGEL2 (MAGE family member L2)
- ZNF532 (zinc finger protein 532)
- FBN1 (fibrillin 1)
- MPDZ (multiple PDZ domain crumbs cell polarity complex component)
- STMN2 (stathmin 2)
- FAT3 (FAT atypical cadherin 3)
- PDGFRA (platelet derived growth factor receptor alpha)
- NTM (neurotrimin)
- SFRP1 (secreted frizzled related protein 1)
- TENM3 (teneurin transmembrane protein 3)
- MMP2 (matrix metallopeptidase 2)
- PRICKLE2 (prickle planar cell polarity protein 2)
- MEGF10 (multiple EGF like domains 10)
- ADAMTS12 (ADAM metallopeptidase with thrombospondin type 1 motif 12)
- KIAA1549L (KIAA1549 like)
- EFS (embryonal Fyn-associated substrate)
- CDH2 (cadherin 2)
- SULF1 (sulfatase 1)
- LRFN5 (leucine rich repeat and fibronectin type III domain containing 5)
- MEIS3 (Meis homeobox 3)
- NES (nestin)
- PHLDB1 (pleckstrin homology like domain family B member 1)
- GRIA3 (glutamate ionotropic receptor AMPA type subunit 3)
- COL4A1 (collagen type IV alpha 1 chain)
- BOC (BOC cell adhesion associated, oncogene regulated)
- CDH11 (cadherin 11)
- CALD1 (caldesmon 1)
- COL11A1 (collagen type XI alpha 1 chain)
- CSRNP3 (cysteine and serine rich nuclear protein 3)
- TRO (trophinin)
- ANGPTL2 (angiopoietin like 2)
- TMEM47 (transmembrane protein 47)
- CSMD2 (CUB and Sushi multiple domains 2)
- MAP1B (microtubule associated protein 1B)
- ZNF423 (zinc finger protein 423)
- RUNX1T1 (RUNX1 partner transcriptional co-repressor 1)
- TRPC4 (transient receptor potential cation channel subfamily C member 4)
- PTN (pleiotrophin)
- PCDHB10 (protocadherin beta 10)
- DPYSL3 (dihydropyrimidinase like 3)

Gene list: Fibroblast:Pancreas
